Cell type: Myofibroblasts, Kidney
Species: Homo sapiens
Database: singleCellBase
Papers: Single-cell transcriptomes from Human kidneys reveal the cellular identity of renal tumors
Tissue: Kidney

Markers, PMID 30093597 (2):
ACTA2, PDGFRB
